Organism: Rattus norvegicus
Source: miEAA, miRWalk GO mature

microRNAs (1):
- rno-miR-23b-3p

microRNA set: GO0035413 positive regulation of catenin import into nucleus
